microRNA set: IGFN1
Species: Homo sapiens
Database: miEAA, miRTarBase mature

microRNAs (1):
hsa-miR-124-3p
